Organism: Homo sapiens
Source: ChEA3 tissue library, innate immunity
Content: genes co-expressed with the factor in samples of this tissue

Co-expressed genes (300):
CTC-499B15.1, KRTAP12-3, RP11-163O19.3, OR4N2, RP11-483E23.3, CGB2, OR4D2, LRRC37A14P, OR2U1P, SLC22A7, ADH1A, COX7A2P2, CHRM1, AP000563.2, AC005033.6, MED15P6, AC138472.4, HMGCS2, RP11-1217F2.21, OR10K1, RBMY1HP, OR51A9P, OR5H1, AP000403.3, PHKG1P2,
CTD-2526L21.3, SLC9B1P2, RBBP8NL, RBMY2QP, FTLP13, OR56A7P, AL591704.9, RBMY2YP, RP11-304C16.2, PROP1, RBMY2KP, XXYAC-YR12DB5.1, OR51A3P, RP5-1193P9.2, SLC25A1P4, USP9YP25, KRTAP12-1, RFPL4AP7, RP11-614F17.1, RP11-315O8.1, OR52E3P, FEZF1, AMMECR1LP1, PHKBP2, AC136612.1,
CTAGE13P, IL6RP1, RP11-459D22.1, RP11-468N14.4, MRPL45P1, RP11-536C10.14, MARK2P5, MOB1AP1, RP11-304C16.3, RP11-344A7.1, OR4F15, AC133551.1, CRISP1, OR14I1, SEPTIN10P1, TP53TG3F, POU5F1P7, TRIAP1P1, RP11-698E18.1, MTND2P30, CT47A11, CHRNB3, IGKV3-25, FAM90A28P, RP11-356O22.4,
RPSAP35, RP11-652G5.1, IGHVIII-47-1, PNPLA4P1, CTD-2230M5.1, RP11-654F3.1, OFD1P9Y, TPSG1, CYCTP, GIMD1, KRTAP29-1, RP11-359P18.6, RP11-513O17.1, RP11-321E2.12, RP11-355K23B.1, RP11-1072N2.4, FTH1P6, RP11-465I4.3, NDUFA12P1, RP1-81D8.5, RP11-401F2.2, RP11-485B17.9, OR1AA1P, AC092642.1, RP11-626K17.5,
RP11-480G7.3, KMT5AP1, CTC-559E9.9, TSPY14P, HNRNPA1P69, RP11-68D16.1, C2orf69P2, SAGE2P, RP11-12L8.2, GPATCH11P1, RP11-361A23.2, RBMY2OP, LRRC34P1, MAP1LC3P, RP11-53M11.5, RP11-1217F2.9, IGHV1OR21-1, CA7, MTND2P4, AC000374.1, AC002542.2, MTCO2P19, MTCO3P24, YTHDF1P1, SPMIP7,
RP11-374I15.1, RP11-567B20.2, MTND1P22, RP11-815J4.5, RP11-1O7.1, DDX43P2, RPL36AP35, FEM1AP3, RP11-69I13.1, CFHR5, RP11-87O11.1, ZNF619P1, RP11-252O18.3, LDHBP3, SLC35G3, NF1P10, RP11-738O11.13, ANKRD30A, RP11-165D20.1, AC092580.1, OR4C11, OR4T1P, RP4-808O4.2, OPN1MW3, RP11-459D20.1,
INTS6P1, RP11-640I15.2, OR7E83P, HIGD1AP8, AC005008.3, RP11-180I4.1, CTB-118P15.3, TRIML1, RP11-52B19.8, ZYG11AP1, IL20RA, FABP5P13, GC, CTB-60B18.15, SLC25A1P2, OR5J2, SHISA6, OR1E3, RP11-1180F24.1, RBMX2P5, PSMC1P13, OR5G4P, MBD3L5, CDIPTOSP, AGGF1P9,
OR7E104P, OR4K12P, RP3-323B6.1, DUXAP11, RP11-339A11.1, YPEL5P3, HMGB1P47, TERF1P1, SNAI1P1, RP11-350E12.6, GS1-164F24.1, RP11-403N16.5, AF277315.19, OR13C7, OR2T7, AP000567.27, AC079355.1, CTD-2119L1.1, RP11-571I18.2, RPL23AP39, OTOR, RP11-44I10.5, RP13-379L11.3, VHLL, XKRYP6,
OR2A15P, MTND3P1, RP11-118H4.3, GARS1P1, MAPKAPK5P1, OR2A25, RP4-785J1.1, RP11-146F11.2, RP11-32D4.1, FAM90A15, RPL21P50, CTD-2526A2.6, OR4A2P, LIPK, OR4F14P, CTD-2014N11.1, OR7E10P, TAS2R41, UBQLN3, RP11-1217F2.17, LA16C-2F2.5, OR10J6P, TSPY8, RP11-715F10.6, CT45A8,
IFNL4, AC006335.6, BPIFB5P, USP9YP27, CTD-2014N11.3, RP11-452D12.1, MTND2P31, U66059.29, USP17L11, UBTFL10, OR56B4, BCLAF1P2, RPL5P25, TPRX1P1, GMFBP1, UBE2V1P4, OR7E24, AC078974.2, CTBP2P1, TARS2P1, RP11-439M15.1, SLC29A4P2, ZNF101P2, CT45A2, MTATP6P25,
OR2A5, MARVELD3, RP11-629F19.1, GOLGA6L22, TOMM20P3, SLC6A10P, RP11-723C11.2, RP4-799G3.1, CYP2G2P, OFD1P6Y, MTND5P21, RP11-402P6.2, RP11-521F1.1, PIEZO1P2, TTR, MTND5P29, CCK, OR9I2P, CTA-246H3.8, FAM197Y9, RP11-182N22.7, AC013262.1, VN1R25P, ATP6V0A4, ZNF72BP,
CALML3, KRT82, PARP1P2, DDX55P1, BP-2171C21.2, LUZP4P1, CEACAMP11, HAS2, RP11-466J24.1, TUBA3E, IGKV2OR2-7, IGKV2OR2-7D, OR10AD1, AC015977.5, TCEA1P1, TFAMP1, RP5-1114G22.1, RP11-291C6.1, AC073987.2, PCDHA13, APOL5, DHFRP2, RP11-379I19.2, RPS17P11, RP11-342F21.1

Transcription factor: HOXA7 (homeobox A7)
